Organism: Mus musculus (genes given as human orthologs)
Source: Harmonizome dataset Allen Brain Atlas Adult Mouse Brain Tissue Gene Expression Profiles
Set type: tissue
Association: gene-tissue associations by differential expression of gene across tissues
Measurement: gene expression by in situ hybridization

High expression (921):
OR13A1, KISS1, PPP1R14B, TIMM10, NUP62, MUS81, KCNJ8, TMEM41B, EMD, DNAJC5B, HOXA4, MLLT11, AURKA, UBQLN3, AVL9, OFD1, CAMSAP3, PLEKHM1, EMILIN3, PDCL3, SNRPD2, SLC71A1, MAP1LC3A, SHOX2, CLIC5,
NHLRC2, TMPRSS7, ZNF639, FBXO28, DYNLT3, POP7, XPNPEP2, PNPO, FTSJ3, NDUFA2, ANKRD28, BTD, VSTM4, VAPB, FIG4, GGCT, CKAP2L, LY86, TMX2, PRR9, DCAF4, FUT4, TSHZ2, ARMC10, OR10J5,
PHLPP2, PCNX3, SLC6A18, PDE6D, PSMA8, PCDHGA2, ALDOC, ISCU, XCL1, AWAT1, SPON2, GNPNAT1, MAP1LC3B, APEH, IHO1, SPATA33, TMEM250, MEPE, PADI1, SPOPL, CXCR1, CSTB, PALB2, GUCY1A2, FGGY,
M6PR, TRAF3, DSC2, TMEM54, TOPBP1, MFSD12, NEURL4, ALOX5, MSTO1, OR2T6, C1QL4, EXOG, SGCD, THUMPD2, MOCS2, BAP1, TRAPPC5, DYNC1I1, SGPP1, CABYR, GSR, TSSC4, UBE2V2, EGF, PAQR8,
AICDA, MAN1B1, ARTN, YIF1A, AOC2, PIF1, ZC3H12C, GUK1, ANGPTL1, MARCHF5, ESD, DNASE1, CIMAP1D, GREM2, PRDM14, TAAR6, SIK3, MPP4, ATP5MF, ALG2, BIN3, LRP2BP, DBX2, ALG1, DPH7,
FADS3, KLHDC8A, CLYBL, ELAVL2, ELP3, PARPBP, LSM14B, NT5C, LRRC27, PNPLA7, MRPL46, FRRS1, GPR37, GTF3A, SNX19, SEMA4F, DMTF1, COA3, COPS5, TMEM169, SUDS3, STAU2, OTOS, MAP3K20, RNF151,
C9orf85, CAPZA1, EVA1B, G6PC3, TAF11, NOP10, ATP9B, NSUN6, EMP2, PYCR2, RNF7, REEP5, EPS15L1, ZC3H6, OR2C1, EPRS1, ABCC2, IRAK1BP1, GBP5, EIF5, HLX, WDR45, NDUFA8, MRPL13, TAS2R7,
NFAM1, ATP6V1B2, ALX1, NKIRAS1, UTP3, SLCO6A1, SLC10A5, DENND3, PARN, FARSB, BABAM1, USP33, GPR45, APCS, MYH7, TMEM17, ELF4, ARHGDIG, VSNL1, JKAMP, KIF13B, SNRNP25, CETN2, ZNF438, PSMD12,
SELENOI, ZNF341, ERAL1, MBTPS2, WWOX, PIP4P2, MIX23, SMU1, OASL, GABRA6, RNF166, FOXI1, BBC3, TEFM, GFI1B, DDX1, TMCO1, EEF1A1, QPRT, EIF3D, ADIPOR2, CCNDBP1, METTL21C, KCNA3, CCDC61,
CD300LG, RAB20, PAM16, B3GNT8, THTPA, CHP1, MYDGF, TCEAL7, SNCG, SYT3, TAS2R4, DGKE, NME5, CHURC1, CCDC54, ATP5MC3, PPIL1, PSMD14, PLK1, METTL26, IMMP2L, KLHL15, NEDD1, MMAA, FHIT,
MANEA, SLC25A17, MTRFR, ZFX, CLASP1, AGPAT3, GIMAP4, HOXD10, ANKRD35, ANKRD55, C8orf74, DENND5A, SELENOT, GYG1, RAB29, IFT54, SCTR, GTSE1, LAX1, PARP12, ADAMTS10, C8orf58, C10orf88, SGSM3, COX7B,
ACACA, ENKUR, TRMT112, PASK, CHLSN, NUDT22, OLIG3, CCDC25, ADCY3, MMP15, VEPH1, MICU2, BMPR2, KIF3A, ADAMTSL2, H1-8, PSMD5, PHB1, P4HTM, GHDC, COPB2, WDR1, BEX3, NEGR1, PTPN18,
ZNF462, DNAJC3, MTOR, PDGFRL, PSMD13, TIMM22, ADGRF4, SLURP1, NCOA4, DTD1, PHF20, ETNK2, TUT4, ATP5MJ, EPB41L3, FBXO3, TRIM55, CLTA, IRAK3, KCNG2, PDSS2, PLBD2, PLA2G12A, ACOT8, LPIN1,
TMPRSS11F, SIGLEC8, EIF1B, SAMSN1, GBX2, LRMDA, MCM9, SYDE2, UMODL1, INHBE, GIGYF2, CPSF2, NDUFAF2, SPATC1L, TIGAR, PON3, WNT2B, ZFP3, MMEL1, TXNRD3, GNG11, NDUFAF1, NUDT12, ZBTB21, LMX1B,
AMER1, FBXW8, TRIP11, CYB5B, DYTN, ACTB, SCEL, MOK, GNGT1, HK1, VDAC3, CUL5, TSHB, VPS26B, ERVFRD-1, PDCD6, VPREB3, SNX22, ACTC1, PAPSS2, TTC39A, TCP11L1, ARMCX5, CDKN2B, MCF2,
WARS1, IFNGR1, ABRAXAS2, PRODH2, POLDIP2, TIGD4, NOC2L, RAD51, FRS3, CCDC177, TSSK3, SFN, PPCS, TFRC, SLC38A5, FIGNL1, AURKB, PSMB2, COPS3, MUM1, RUNX1, ACADS, TMF1, VDAC1, TSPYL5,
SIGLEC9, DEPDC7, ALLC, KIF23, RUFY4, NANOG, CIB2, SRPRB, FHIP2A, SNX5, IQUB, GJA8, MGST2, PTDSS1, GOLGB1, BMPR1B, TRAPPC3L, COPA, TMCC2, PPIP5K2, ZNF217, FMC1, TAF13, CRLF2, STXBP1,
SLC25A31, STK3, MSMO1, COPRS, PUS3, EMB, REM1, GATAD1, SAMD15, HOXB13, CDC16, RIT2, SCNN1G, TSTD2, YARS1, MRPL4, CISD1, YWHAH, KLHL34, SCARB1, ACAD8, TWNK, PSEN1, RALGPS1, KLF8,
ATP8A2, PRMT7, FAM174C, ATP6V1A, UGCG, GREB1L, ATP1B4, HPS1, OR10C1, PIGT, MDC1, NOTCH4, EXOC5, HMGB4, RIDA, CASP8AP2, IMPA1, ARID1A, TMEM50A, PIN4, BMP5, CEP162, APC2, FBXO27, MCOLN1,
PCSK7, PAPLN, DNLZ, MICOS10, HMOX1, BACH2, VPS41, CXCL3, KCNC4, KRT40, GNS, VEGFB, DYNC1LI2, CNTN1, CLTC, MCM6, CNMD, ZNF397, OR52D1, FGF19, ATP6V0A1, RFX6, PRPSAP1, NECAP1, AFF3,
TRAPPC4, FZR1, TVP23A, CERT1, BAZ2B, MAP2K7, LETM1, STARD10, ATG12, TNNI3, KLC4, LOC101928991, SFRP4, SLC4A8, ELOVL6, SMTNL2, FAM170A, CCNH, SGPL1, SPRYD4, SNAP91, TMEM255B, WASHC1, AP3B1, MYBPHL,
SDHB, CREB1, MRPL19, TFPI, LAD1, TNNI3K, ELOVL1, ANTKMT, LEPROT, SUCLG1, LRRC8A, LCN9, MPP1, ACAT2, WDR7, USP40, NIPA1, DPYSL4, PKLR, PEAR1, CNNM2, IGF1, COPS6, HAPLN2, TUBA3E,
LONP2, EIF4E2, TBC1D2B, RRAGC, TPT1, RBM44, SEZ6L2, MTHFR, ZFP2, OS9, TEX36, COMTD1, LRP11, CEP170B, USP54, SRD5A3, GRSF1, CCDC34, REX1BD, TADA2B, OR51D1, CDC42BPG, PFKFB1, FEZ1, ZDHHC21,
CNDP1, GPSM3, ZNRD2, FDPS, GFRAL, RPN1, DNAJB7, UBE3C, TBX21, SLC22A23, NUP133, BCAP31, ASAH2, KAT8, CCDC124, RNF115, ARL2, MED8, PIGP, KRTAP15-1, LRRIQ4, MDGA1, DRG2, GPRIN2, PCYT1A,
NAA60, ZC2HC1C, UBXN11, SLC35B2, BSCL2, C2CD2, G6PD, DNPEP, UFC1, CYTH2, HPS3, EPS8L3, PTCD3, ADPGK, NHS, CCR4, SNX6, SPRR1A, YPEL5, MRPL39, ONECUT2, AKT1, CLEC4D, SPTSSA, SLC15A3,
PAQR5, IRF9, DMWD, SACK1C, BACE1, ZDHHC12, TMIGD1, PITRM1, HEBP2, MDH1, DSE, EIF5A2, HCRTR2, GABPB2, TMEM50B, CCDC127, MAGT1, GALNT1, GAS1, COP1, F7, SUOX, PSMA6, ATRAID, NDST2,
MINDY1, USP8, KXD1, NOX1, POLR2B, CSNK1G2, XKR5, SPMAP2L, SLC6A19, HEATR5A, TMEM184C, MAP4K5, MYRFL, LONP1, SLC38A12, HCRTR1, GMPS, LNPK, OTOP1, ABCC8, TIMD4, FGFR2, ATOSB, SLC39A9, TRPV1,
PLIN4, ZMYND8, OCIAD1, MYL12B, SH2D7, RSRC1, PSENEN, ABCD4, ETAA1, RAD50, IFT22, ARHGAP28, HSP90AB1, C1QTNF9B, PTBP2, POF1B, TCFL5, ATP5PD, ZNF208, MAST4, ERMP1, HACD1, VSX2, CLCN5, ARID5B,
KRT35, SMIM12, GALNTL5, STARD3NL, DDB2, HSPA9, OR2B11, TLE5, CXCL16, RABEP2, H1-2, AIFM2, LDLR, UTP14A, GAB3, DAPK3, ITGA11, GALR2, ELAC2, CLPS, SPATA20, SLC34A1, CS, MCCC1, SLC26A8,
GTF2B, GARIN5B, EIF4A3, CD74, SLCO3A1, SLC35B4, GORASP2, DYDC2, IMP3, BCKDK, BIVM, ZNF786, PRRG4, C1QBP, SORD, ADAM23, PRKRA, AIF1, RCBTB2, FAN1, DNAAF11, TRAF5, GFRA3, HPN, ACP6,
MRPS7, PFDN1, TMEM147, POU2AF3, KLHL25, DAP, MSH5, SLC6A15, EIF3J, STX19, ENDOD1, EDIL3, POP5, CSTF2, SMG6, MYB, ZFYVE9, SGO2, KCNMB2, CLSPN, UPK1B, HOXD8, SLC5A1, GYS1, MTRR,
SPG7, RELA, TRAPPC8, RASA2, DTNA, PLLP, MPHOSPH8, ARHGAP42, SERPINA11, IDE, DAD1, UBE2G2, HSPD1, APMAP, PLAAT1, HARS1, WDR18, ADH5, PEX16, SLC4A9, EEF1AKMT1, AMPD3, MED4, ZBTB6, MCM2,
DAP3, RAX, LCTL, RRAS, SLC25A5, THADA, PPP1R3A, UBA3, MRPL20, STX17, ATP6V1E1, GAS2L1, TAS2R42, HDHD3, GRAMD2B, COLGALT1, PCDHGA3, PLCL1, TSHR, LYSMD3, TSC22D3, MFN2, UCP3, ACSL1, RASEF,
NOL7, UTP15, HPX, PPARG, USO1, MIP, CARMIL2, DMC1, CCNL1, CYP2S1, OAZ2, SACK1H, TMEM97, DRC2, FAM170B, ANO2, CD83, RIC3, FOLR2, SERAC1, TMEM150C, ZNF750, GP2, CEBPG, PARD6A,
DRC10, KIRREL2, PALM2AKAP2, SLC2A4, KCNJ16, NFKBIE, LGR5, PCDH17, APOB, NCDN, PHKB, COG4, LMAN2, OGFOD3, LDHD, RAN, METAP1, CTRL, CCKAR, AP1G1, F9, SDHD, SORL1, CIMAP1A, TAF1B,
VPS29, OSGIN1, DEGS1, GALNT15, LYG2, MDP1, SULT4A1, MRPL10, IL5RA, MOS, DMP1, GAB2, MSH6, RNF128, TRARG1, EPPIN-WFDC6, EIF3F, ZNF667, ANAPC2, ANKRD34B, RGS2, IFT70A, SPATA22, HCN2, PCDHAC1,
TMEM114, PI4K2A, IRF7, DALRD3, LRRC8C, ACSM5, SCAND1, BOP1, COX6B1, IL20RA, TRIM36, NDRG3, WBP1, ELAPOR2, CDHR3, RAB13, PLP1, CFAP263, TTC34, VWA8, SMPDL3A

Low expression (664):
PELP1, SLC7A11, KCNIP3, ST8SIA2, XRCC1, RAI2, WIPI1, PLAT, LOC646862, RAPGEFL1, PROM2, HS2ST1, WDR83, CDC40, SLC28A1, MRC1, CHD1, PCED1B, TCF4, ARHGDIB, EYA1, FMOD, FAM133B, FANCD2, CHRNG,
GLOD4, TP53I11, IQGAP3, SEC22A, QRFPR, SUGP2, CELF3, NARF, C11orf68, NME6, EIF4EBP1, HIPK1, CABP5, MEF2D, RFX4, C1QA, MTG2, FOSB, CIC, RAB17, MORN4, UQCC6, PIGA, MYNN, LGALS3,
DTX4, GATA5, ACSS1, CD2, HEBP1, ARMCX3, ERRFI1, PALLD, MYOG, CCDC60, CITED2, CDX1, UNC13B, EMILIN1, KIF24, SDC3, CASZ1, SIX2, USP2, NEUROD2, TMIE, RPL37, RFC5, BHLHA9, CDKN1B,
CLIC3, PIK3R6, SSC5D, ZNF275, MPIG6B, SPATA46, ENG, GFRA2, LRRC2, MAK16, FCMR, GATB, C7, IGFBP5, TCN2, BAZ1B, PRKCQ, CD37, SLC16A2, TBCCD1, DLGAP5, TRIM17, CHIT1, POMGNT1, INTS14,
OCEL1, THEM5, PAQR3, U2AF2, TNFRSF1A, CTXN1, DCHS1, TIMP3, INTS13, DNAJB5, FGFBP1, ZNF777, TARDBP, PHC3, MPP2, TM4SF1, DDX18, ZCCHC7, SH3D19, STXBP2, CSPG4, TRIM60, CCNB3, SORCS2, HTRA4,
RNFT1, EMSY, IL2RA, MAZ, PKD2, WNT10A, ARHGAP45, POFUT3, KIF2B, CHRND, PPP1R3C, SCN5A, CBX4, ANKRD45, SUSD5, YBX3, IL31RA, RGS13, KCTD11, KY, C1QC, CDHR5, H2AZ2, SMARCE1, FAM32A,
ZC3H12D, CDIN1, NNAT, DCLRE1A, HEY2, NAT14, SLC39A4, PTPRB, DOCK6, PRM3, SEMA3F, CNNM4, ANKRD26, CENPC, SYS1, CTPS2, ARFGAP1, SIGLEC10, EXD2, MAN2A2, NR1I2, NEIL3, MIB2, PAX6, PDE7B,
HOXC10, IL18R1, LSM11, ZFAND3, C9orf78, ASRGL1, BICDL2, SLC44A5, WDR82, ZCCHC24, EGR1, FEZF2, MPP3, ANGEL1, TMEM86A, FLNC, ORC1, PCDHGA9, ZMAT1, MAGI2, PLXNB2, JPH2, PDXP, S100A8, SETD3,
SERINC2, ZNF445, RFC2, SMAD6, DCLK1, NEU3, MLIP, PLEC, PLA2G3, CSN3, CXCR3, STK32B, CERS6, CCDC159, CIITA, COL4A1, PLA2G2F, DMRT1, PPP1R17, NHERF1, SFPQ, MAD2L2, MB21D2, LTBP4, PLAU,
ZC3H12A, ART1, OR13C8, HVCN1, RSL24D1, NGEF, SSTR4, EFHC1, ITM2C, USP30, MAPKAPK5, H2AJ, GRIN2B, CADM1, HTRA3, ETV4, SLC52A2, TAS2R14, MAIP1, ANKRD53, MED30, SACK1A, FZD7, ZGPAT, MRPL53,
POLR3H, SPRY2, MINAR2, MCMDC2, FBXO43, RTBDN, FAM161B, IFRD1, CTU1, CFAP90, SYT14, CDKL3, RSPH6A, LHPP, IL18, KCNJ9, REV1, MRTFB, GPR137C, HP, FAM20A, KLF11, EDNRB, GRM8, POGK,
CCDC57, FNDC3B, USP27X, NPC2, ALG8, ARAF, ARHGAP29, ARL13B, TMEM150A, SUN1, SVEP1, SHISA7, COL23A1, CD93, SLC3A1, BCLAF1, CDK7, PCDH20, CPT1B, MEF2A, B2M, PAX1, TBC1D22B, TRIM40, PLCH2,
KLHL28, HNRNPDL, SLC35G6, PLAGL1, OLR1, MRPL38, CELF2, RNF25, PDLIM4, STRA8, CARD6, NT5E, METTL2A, ITM2A, UNC5C, SMARCAD1, POP4, DNAJB8, ABHD13, EPS8L1, AEBP1, CHTF8, PDLIM5, TTYH1, SELENBP1,
HEXB, NIBAN2, MSC, OSBPL10, TRIL, LAMC1, ATP2B1, CCDC33, EIF2AK1, CCR9, LYRM2, NUP35, PHF3, RAP2B, MINDY2, KALRN, DIMT1, MICAL2, RBM12, SIKE1, MMD, GFY, METTL25B, C9orf152, SEZ6L,
ZNF335, ANKLE2, JPH4, AGAP2, CLPB, SUZ12, DNAH5, PDZD8, GPR63, CIB4, TDRD6, LAMC2, SPMIP5, HHEX, H2BW2, FHIP1B, AGBL5, EPC2, IWS1, PIGS, FAM81A, MTA2, LRRC56, SSU72, PCDHGA10,
ACE2, TRPS1, WFDC2, COL1A1, RAD54L2, SRRM4, STK11, DAPP1, SPP2, LRRC40, DLGAP4, NR4A3, SIX6, ISM1, RSPH4A, RBM8A, SMTNL1, PLXND1, PSMC3IP, TBC1D10A, TSNAXIP1, TASOR, FBXL20, PXMP2, ITPKA,
GPC3, SPTBN4, STXBP5, FAM90A1, PPDPF, ZDHHC6, SUMO2, ACOT2, TPD52L3, MMRN1, GAS7, IRF2BP1, WNK4, GTF2A1L, MMP13, FTSJ1, CTDNEP1, NCF1, ERLIN2, SLC25A23, SYT6, SMIM24, ST3GAL2, PER2, DYNLT1,
PRKG1, PTN, DGKH, SOX14, EEPD1, PLCG1, B9D1, SLC23A1, SSH1, MATR3, KIAA0232, PIWIL1, ATXN3, SLC30A2, MED25, PHC1, SPON1, HEG1, SPMIP10, DOCK2, KCTD2, CHDH, MLPH, MAN2C1, TBX19,
RGL2, PGLS, CDX4, PPP6R1, ZGRF1, PLXDC1, SIGLEC1, PPP1R16B, GATC, MED16, CENPE, C1RL, CCDC73, RPS2, BPTF, CMKLR1, LYSMD4, NCEH1, CDK5R1, KLHL6, TIPE2, TMEM132A, KCNN3, GRK3, ACOT9,
FAM107B, TIA1, CAPN10, PRSS16, URI1, CYP27B1, CEMIP, GPSM1, MNT, MTCL1, CDK5R2, DNAH1, C16orf46, NCK1, EIF2AK4, BMPR1A, ATF7IP, ICOS, MERTK, LONRF3, TOR3A, UACA, CYB561, LUC7L3, HLTF,
ETV2, AGXT, EEF2KMT, VEGFA, SPPL3, PABIR1, ANPEP, NPL, CDK13, CWC27, LCN2, WBP11, OR1N2, CRYM, GAL3ST3, TOE1, SOBP, GAPDHS, IGFBP4, IL23A, MPV17L2, TNPO1, FAM131A, USHBP1, CPED1,
CBFA2T3, NUDT2, SIRT7, EYA3, NPR2, ANKS1B, FAM180A, DTX2, C8G, PCDHGA12, SERPINE1, FBXL8, PARP6, PITPNM2, RBFOX1, SMARCD3, SNX18, SCAMP2, MFNG, NUPR1, ANKRD27, RCN3, IRX3, UGT1A1, CHN2,
MICOS13, PDE6A, DDX3Y, C1QTNF4, VEGFC, WWTR1, TPK1, ZNF436, DDX41, PTPRZ1, NKAPL, PRMT2IP, SAXO6, YTHDF3, BRWD3, ABR, ESPNL, ALPK1, DNMT3L, KBTBD11, JDP2, HLA-A, CAPG, EIF1AX, ATAD5,
GPR33, CHL1, ABHD16B, CYSRT1, ELAPOR1, SCAI, ANKRD39, ZNF219, DNASE2B, MAFF, DMRTC2, DRP2, ARK2C, CLDN19, PLPP6, HENMT1, STAMBP, AMOTL2, KCNK16, USP44, TGIF2, FAM220A, NOTO, LIPN, FAM47A,
JAG1, TRMO, LRRC39, CROCC, ZIC1, PPT2, HOATZ, GDF6, TIAM2, MAD2L1, ECM2, TAF6, ME3, ARHGAP23, ZNF646, GAPT, TET3, SVBP, TAGAP, MLLT1, PRPF19, HOXA10, TSPAN14, CFAP184, ENAM,
SRRT, LRP1, TEX47, WDFY1, ZNF319, LRRC26, PRICKLE2, PLCD3, RASGEF1A, NYX, SLC25A45, FABP6, CEBPD, KCTD13, MMP2, DISC1, CHP2, RBM34, TWF1, SYNGAP1, PDK1, LACTB2, GATD1, CENPT, PITX2,
SELENOO, RETREG3, KIRREL1, MPRIP, LINGO3, CD200R1L, MOB1A, GPR21, CDH26, C16orf96, SFRP5, CNKSR3, PCDHGA5, CDC42BPA

Gene list: r7 part of gigantocellular reticular area
